# autosomal recessive limb-girdle muscular dystrophy type 2P

Organism: Xenopus laevis
Source: Alliance of Genome Resources disease annotations
Evidence codes: IEA electronic annotation

An autosomal recessive limb-girdle muscular dystrophy that has material basis in homozygous mutation in the gene encoding alpha-dystroglycan (DAG1) on chromosome 3p21.

Associated genes (2):
- dag1.L (dystroglycan 1 L homeolog): implicated via orthology, IEA based on DAG1 (Hsa)
- dag1.S (dystroglycan 1 S homeolog): implicated via orthology, IEA based on DAG1 (Hsa)

Identifier: DOID:0110293
Synonyms: LGMD2P; MDDGC9; muscular dystrophy-dystroglycanopathy (limb-girdle) type C9; MUSCULAR DYSTROPHY-DYSTROGLYCANOPATHY, LIMB-GIRDLE, DAG1-RELATED; muscular dystrophy, limb-girdle, type 2P
Parent terms: is a autosomal recessive limb-girdle muscular dystrophy; is a muscular dystrophy-dystroglycanopathy; is a intellectual disability
